microRNA set: JNK (c-Jun kinases) phosphorylation and activation mediated by activated human TAK1
Species: Homo sapiens
Database: miEAA, miRPathDB Reactome mature

microRNAs (9):
hsa-miR-892b, hsa-miR-125a-5p, hsa-miR-146a-5p, hsa-miR-138-5p, hsa-miR-146b-5p, hsa-miR-6760-5p, hsa-miR-199a-3p, hsa-miR-2114-5p, hsa-miR-6510-5p
